# Aloisine B

Organism: Homo sapiens
Source: Probes & Drugs

Targets (8):
- CCNB1 (cyclin B1): biochemical pActivity 6.07
- CCNB2 (cyclin B2): biochemical pActivity 6.07
- CCNB3 (cyclin B3): biochemical pActivity 6.07
- CDK1 (cyclin dependent kinase 1): biochemical pActivity 6.07
- CDK5 (cyclin dependent kinase 5): biochemical pActivity 4.89
- CDK5R1 (cyclin dependent kinase 5 regulatory subunit 1): biochemical pActivity 4.89
- GSK3A (glycogen synthase kinase 3 alpha): biochemical pActivity 6.12
- GSK3B (glycogen synthase kinase 3 beta): biochemical pActivity 6.12
